Organism: Homo sapiens
Source: ChEA3, Enrichr query co-occurrence library
Content: the 300 genes that most often appear with the factor in gene lists submitted for enrichment analysis

Co-occurring genes (296):
CENPF, AURKB, ZNF431, ZNF100, ZNF107, KIF20B, ZNF85, GINS1, NCOA3, ASPM, HOOK2, ZNF708, LRIG1, NASP, ZNF493, KIF11, ZNF91, ZNF273, TOP2A, MKI67, ZNF626, CHEK2, TMPO, ZNF92, ZNF430,
MCM10, POLR1B, CENPE, EGR1, HELLS, ECT2, ARHGAP42, ARHGAP11A, ATAD5, ZNF675, ZNF93, CDC25A, DLGAP5, ZNF429, CDC6, BRCA2, KNL1, ZNF253, XRCC2, TTK, DNA2, PRR11, MYBL2, CENPU, POLR1G,
MCM4, ZNF738, EXO1, ZNF43, BARD1, FAM111B, ZNF141, FANCD2, CDCA5, FANCA, COLEC11, CENPH, LMNB1, KIF14, KIF2C, ZNF681, CDK1, MIS18BP1, ZNF486, SMC4, DTL, CCNA2, RAD51AP1, FANCI, GINS4,
LPP, CDCA7, HMGB2, BIRC5, VRK1, MCM3, BRCA1, LCOR, ZNF680, KPNA2, KNTC1, CDC7, ZNF254, KIF15, EZH2, ZNF138, BHLHE40, CDK6, CDT1, MRPL36, TTF2, SLC25A15, ANLN, PXDN, DEPDC1,
FZD9, WDHD1, ATAD2, ABLIM1, MIS18A, BCLAF1, HMMR, BLM, CHEK1, ZNF678, BUB1B, FGFR1, FNBP1L, CLSPN, NUF2, PLK4, POLK, BUB1, SCML2, DDIAS, PCLAF, TET1, CENPK, DEPDC1B, CHAF1A,
SKA1, SHCBP1, ORC6, CCNB2, SGO1, SKA3, MCM6, CKAP2L, MELTF, MAD2L1, ESCO2, ZNF117, N4BP2, NUSAP1, UBE2C, CELSR1, TICRR, SGO2, POLA1, SPDL1, MCM7, HASPIN, ITM2C, STMN1, GNPDA1,
TMEM97, POU2F1, TPX2, MSH2, MMS22L, CHD6, CHD9, CDCA2, DIAPH3, SLC38A1, SLC39A10, SERPINB8, RFC3, SEMA6A, PARPBP, OIP5, PRC1, ZWILCH, HMGB3, G2E3, TROAP, RCOR2, NCAPG, CIP2A, ZNF608,
CHD7, CKAP2, HMGCS1, BMAL2, ZGRF1, DHFR, UBE2T, PLK1, RRM2, HOMER1, GMNN, TEDC2, INSL6, NCAPH, BCAT1, MCM5, ZWINT, KIF21A, FLVCR1, RFWD3, DPYSL2, DSCC1, CBX5, GINS2, CENPA,
NCAPD2, ZNF737, PBX1, HJURP, MCM8, CIT, SLC7A1, HNRNPA2B1, TFAM, SASS6, PTBP2, USP1, HMGB1, CCNB1, SUV39H2, AURKA, NSD2, FOXM1, DDX21, DEK, SOX4, UHRF1, ZNF695, LBR, NFIA,
FAT1, HOOK3, NCAPG2, ABCB1, CDCA3, CCND1, CCDC138, FEM1C, ZNF121, PAICS, HOOK1, KIF23, KIF18B, RAD54L, PRIM1, CENPV, CBX2, KIF4A, NUP155, NUCKS1, SMC2, ATF7IP, ERCC6L, RTKN2, PDE4D,
RMI1, CENPQ, ZNF566, ZNF367, PATJ, ARRDC4, NEIL3, POLE2, CSE1L, FUBP1, RBBP8, POLR2D, PTP4A3, BAZ2B, TYMS, PPP1R9A, ASF1B, DNMT1, MDM2, GEN1, CKS2, PDPK1, EPRS1, DCLK1, SEMA3A,
TOPBP1, SPAG5, ESPL1, NDC80, MSH6, CENPW, EFNA2, USP37, GNB4, DBF4, IGF1R, H2AX, POPDC1, CPAP, ZNF718, ZNF813, ZNF850, GDF15, HHAT, CCNE2, CDCA8

Transcription factor: ZNF714 (zinc finger protein 714)
